Organism: Homo sapiens
Source: Human Phenotype Ontology gene annotations

Genes with this phenotype in their diseases (1):
- SLC2A2 (solute carrier family 2 member 2): Fanconi-Bickel syndrome (ORPHA:2088, very frequent)

Further genes annotated to more specific terms (11):
- AKT2 (AKT serine/threonine kinase 2)
- FARS2 (phenylalanyl-tRNA synthetase 2, mitochondrial)
- FOCAD (focadhesin)
- HNF4A (hepatocyte nuclear factor 4 alpha)
- PGM1 (phosphoglucomutase 1)
- PHKB (phosphorylase kinase regulatory subunit beta)
- PHKG2 (phosphorylase kinase catalytic subunit gamma 2)
- PYGL (glycogen phosphorylase L)
- SDHA (succinate dehydrogenase complex flavoprotein subunit A)
- SHARPIN (SHANK associated RH domain interactor)
- SLC37A4 (solute carrier family 37 member 4)

Phenotype: Abnormal hepatic glycogen storage
Change in normal glycogen storage content.
Identifier: HP:0500030
Parent terms: is a Storage in hepatocytes
Child terms with annotated genes: Increased hepatic glycogen content (12)
